Gene list: mrc1
Species: Homo sapiens
Database: Harmonizome dataset GeneRIF Biological Term Annotations
Description: mannose receptor, C type 1. The recognition of complex carbohydrate structures on glycoproteins is an important part of several biological processes, including cell-cell recognition, serum glycoprotein turnover, and neutralization of pathogens. The protein encoded by this gene is a type I membrane receptor that mediates the endocytosis of glycoproteins by macrophages. The protein has been shown to bind high-mannose structures on the surface of potentially pathogenic viruses, bacteria, and fungi so that they can be neutralized by phagocytic engulfment.[provided by RefSeq, Apr 2011] (NCBI Entrez Gene Database, 4360)
Set type: biological term
Association: gene-biological term associations from literature-supported statements describing functions of genes
Measurement: association by literature curation

Genes (3):
IFNG, MIR511, MRC1
